Organism: Homo sapiens
Source: Enrichr library PheWeb 2019
Set type: genes mapped to variants associated with a trait
Resource: http://pheweb.sph.umich.edu/

Genes (40):
- AARS1 (alanyl-tRNA synthetase 1)
- AC005779.2
- AC006126.3
- ARHGAP15 (Rho GTPase activating protein 15)
- ARHGAP19-SLIT1 (ARHGAP19-SLIT1 readthrough (NMD candidate))
- CCR6 (C-C motif chemokine receptor 6)
- CLEC18A (C-type lectin domain family 18 member A)
- COG4 (component of oligomeric golgi complex 4)
- COPRS (coordinator of PRMT5 and differentiation stimulator)
- DDX19A (DEAD-box helicase 19A)
- DDX19B (DEAD-box helicase 19B)
- DOCK2 (dedicator of cytokinesis 2)
- ENAH (ENAH actin regulator)
- FKSG63
- FPGT-TNNI3K (FPGT-TNNI3K readthrough)
- IGHD5OR15-5B (immunoglobulin heavy diversity 5/OR15-5B (non-functional))
- IL34 (interleukin 34)
- LINC02864 (long independently transcribed non-coding RNA 2864)
- MARK4 (microtubule affinity regulating kinase 4)
- MDFIC (MyoD family inhibitor domain containing)
- NFAT5 (nuclear factor of activated T cells 5)
- NOB1 (NIN1 (RPN12) binding protein 1 homolog)
- NQO1 (NAD(P)H quinone dehydrogenase 1)
- OLFM3 (olfactomedin 3)
- PDPR (pyruvate dehydrogenase phosphatase regulatory subunit)
- PLXNA2 (plexin A2)
- PTPRD (protein tyrosine phosphatase receptor type D)
- RP11-529K1.3
- SF3B3 (splicing factor 3b subunit 3)
- SLC9A9 (solute carrier family 9 member A9)
- SLIT1 (slit guidance ligand 1)
- SPANXN1 (SPANX family member N1)
- ST3GAL2 (ST3 beta-galactoside alpha-2,3-sialyltransferase 2)
- STARD5 (StAR related lipid transfer domain containing 5)
- TCF21 (transcription factor 21)
- TNNI3K (TNNI3 interacting kinase)
- USP12 (ubiquitin specific peptidase 12)
- VWC2 (von Willebrand factor C domain containing 2)
- WWP2 (WW domain containing E3 ubiquitin protein ligase 2)
- ZNF385B (zinc finger protein 385B)

Gene set: Calculus of kidney
